premature protein localization to mitotic spindle pole body
Schizosaccharomyces pombe, PomBase single-locus phenotype annotations

A cell phenotype observed in the vegetative growth phase of the life cycle in which the localization of a protein to the mitotic spindle pole body begins earlier than normal.

Identifier: FYPO:0006824
Synonyms: advanced protein localization to mitotic spindle pole body; premature protein localisation to mitotic spindle pole body; premature protein localization to mitotic SPB; premature protein localization to spindle pole body during vegetative growth
Parent terms: is a abnormal protein localization to mitotic spindle pole body

Genes whose perturbation gives this phenotype (4):
- sid4 (SIN component scaffold protein Sid4): sid4N-ppc89C (fusion_or_chimera, Not assayed or wild type, microscopy) PMID:21131906
- cut12 (protein Cut12): cut12-T75D (amino_acid_mutation, Not assayed or wild type, microscopy) PMID:23333317; cut12-G71V,F87L (amino_acid_mutation, Not assayed or wild type, microscopy) PMID:23333317; cut12-T75D,T78D (amino_acid_mutation, Not assayed or wild type, microscopy) PMID:23333317; 9 more
- dma1 (mitotic spindle checkpoint ubiquitin ligase Dma1): dma1delta (deletion, microscopy) PMID:12479804; dma1-I194A (amino_acid_mutation, Not assayed or wild type, microscopy) PMID:21131906
- cdc2 (cyclin-dependent protein kinase Cdk1/Cdc2): cdc2-as (amino_acid_mutation, Not assayed or wild type, microscopy) PMID:18303049
